# melanocortin receptor activity

Organism: Rattus norvegicus
Source: Gene Ontology annotations
Aspect: molecular function
Evidence codes: IBA biological aspect of ancestor; IDA direct assay; IEA electronic annotation; IMP mutant phenotype; ISO sequence orthology

Combining with melanocortin to initiate a change in cell activity.

Genes annotated directly (5):
- Mc4r (melanocortin 4 receptor): enables, IDA PMID:17023527; IMP PMID:17023527; IEA; ISO
- Mc5r (melanocortin 5 receptor): enables, IMP PMID:16454799; IDA PMID:8179577; IEA; IBA
- Mc1r (melanocortin 1 receptor): enables, IMP PMID:16454799; IEA; ISO
- Mc3r (melanocortin 3 receptor): enables, IDA PMID:17023527; IMP PMID:17023527; IEA
- Mc2r (melanocortin 2 receptor): enables, IEA

Further genes annotated to more specific terms (1):
- Oprm1 (opioid receptor, mu 1)

Identifier: GO:0004977
Parent terms: is a G protein-coupled peptide receptor activity
Child terms with annotated genes: corticotropin receptor activity (5); beta-endorphin receptor activity (1); melanocyte-stimulating hormone receptor activity (4)
